# ZNF668 (zinc finger protein 668)

Organism: Homo sapiens
Source: ChEA3 tissue library, heart
Content: genes co-expressed with the factor in samples of this tissue

Co-expressed genes (300):
SPRN, VKORC1, CYB561D2, AP2S1, NUDT18, SLC35C1, ZNF408, TMEM250, NCLN, TMEM115, MYDGF, SWI5, AKT1S1, NAGLU, GFUS, SLC35B2, B4GALT2, RIC8A, YIF1B, IRAK1, MGAT4B, TMEM208, B9D2, SLC52A2, GPR137,
SDF4, TPD52L2, TMEM198, STIMATE, B3GAT3, SLC38A10, FBXL9P, NCDN, RHOC, BCAP31, B4GALT7, TMED9, PLOD3, UBTD1, S100A16, TPRA1, PHETA2, CCM2, SLC66A1, AP2A1, SMPD2, PI4K2A, CHPF, PRAF2, SYDE1,
MBOAT7, PLPPR2, INF2, LMF2, CEP170B, YKT6, PNPLA6, MPG, RBCK1, MAN1B1, SPHK2, MOGS, AP5Z1, P4HB, YIF1A, SLC39A7, CTIF, IDUA, PIGV, CDK5, CFAP157, TSPO, GPX1, CYB561D1, GPR108,
DDX49, LGALS1, YDJC, DGKQ, RETREG2, RAB11FIP5, TSPAN17, SNX17, GIPC1, BRMS1, CDC42EP1, AP1S1, UBE2Z, NAGPA, FAM53A, IQSEC2, ITGB5, MARVELD1, RFNG, TMED3, EMP3, FKBPL, ARSA, DUSP14, SLC75A1,
PPP1R18, SEC61A1, PDLIM2, SNAPC2, SSR4P1, LRP10, PYCR3, SH3BP5L, LMAN2, APMAP, ELOVL1, SCARF2, LZTR1, SCAMP4, HYAL3, RPN2, TMEM179B, ZDHHC16, ZYX, TAX1BP3, IMPDH1, VASN, ZFYVE1, GMPPA, RABAC1,
ORMDL3, LOXL1, TCTA, QSOX1, SIRT7, TTC7A, RNPEP, CD151, CTTN, CD99, EFEMP2, CANT1, DCTD, SH3BGRL3, RHOG, GSS, SELENOM, EDEM2, CLSTN1, RPUSD1, TMEM150A, CLPTM1L, MMP17, S100A3, CFAP119,
RGS19, PEPD, PLOD1, TBC1D9B, TBC1D10A, ARFIP2, SIGMAR1, TMEM184B, WDR46, BLOC1S3, CIDECP1, PLIN3, TRIM62, PIP5K1C, SLC27A4, ALG1, PPIB, FRMD8, LRFN3, NIBAN2, TMEM214, TSSK5P, FTSJ1, BORCS8-MEF2B, NHLRC4,
JOSD2, ZFPL1, DNASE2, SUMF2, C11orf24, ERGIC1, COLGALT1, GRN, PLBD2, RPS6KA4, COPG1, TM9SF1, GALNS, ABCD1, MAPK7, SIRT6, BOK, ATP13A1, CCDC71, CFAP184, TP53I3, ARHGDIA, ITPA, DAP, TOR1B,
TRMT61A, EHD2, CD320, ITGA5, HPS6, EHD1, MICAL1, MED26, NCKAP5L, DDA1, HPS1, SMPD1, SLC38A12, MRC2, PHLDA3, SHC1, NCSTN, SGSH, SNX33, DEGS1, ABCC1, PAOX, VAT1, IFI27L2, ACTRT3,
GLMP, TRAPPC14, RCN3, CLIC1, CARD19, ARF4, SIDT2, TSSK6, PLXNA3, TADA3, GBA1, CERCAM, PML, CLBA1, MOSPD3, CDR2L, PPP1R14B, IP6K1, SLC61A1, ACOT7, ARPC3, RAB5C, TMSB10, PLK3, KCTD5,
SFXN3, PXDC1, TBCC, AGTRAP, PEF1, CARD9, MYL5, VOPP1, ZDHHC12, ATP13A2, LRRC59, CHMP1A, ENTREP3, NOL6, SLC45A3, RP11-864I4.1, TFE3, ZDHHC8, OXLD1, UNC45A, EPHA2, SPATA2L, FDX2, BSDC1, TRAF7,
TCTN3, CYB561, QPCTL, NDST1, PCNX3, ARPC1B, IFFO2, LY6E, COMMD5, MAN2B2, ANXA5, AVEN, UBAC2, ANO10, PSMB5, EXT2, GLTP, DOK1, MYL12B, MAN2B1, IKBKG, FBXW9, NADK, BTD, TMEM187
